pierre-robin sequence
Homo sapiens, Harmonizome dataset HPO Gene-Disease Associations

Pierre Robin malformation is a sequence of developmental malformations characterized by micrognathia (mandibular hypoplasia), glossoptosis and cleft palate. (Human Phenotype Ontology, HP_0000201)

Link: http://compbio.charite.de/hpoweb/showterm?id=HP:0000201
Set type: phenotype
Association: gene-phenotype associations by mapping disease genes to disease phenotypes
Measurement: association by data aggregation

Genes (7):
- AMER1 (APC membrane recruitment protein 1)
- COL11A1 (collagen type XI alpha 1 chain)
- COL11A2 (collagen type XI alpha 2 chain)
- COL2A1 (collagen type II alpha 1 chain)
- EIF4A3 (eukaryotic translation initiation factor 4A3)
- PGM1 (phosphoglucomutase 1)
- TBX1 (T-box transcription factor 1)
